Organism: Homo sapiens
Source: Enrichr library Rare Diseases AutoRIF ARCHS4 Predictions
Set type: genes associated with a disease
Resource: https://amp.pharm.mssm.edu/geneshot/

Genes (200):
ABCD1, ACAA1, ACADVL, AGPAT3, ALDH4A1, ANAPC2, ANXA11, AP1B1, AP5Z1, APH1A, APOL3, ARHGEF18, ARHGEF2, ARSA, ATF5, ATP13A1, ATXN2L, BCL3, C2, C8A, C8B, CAPN1, CAPN15, CCL15-CCL14, CDC37,
CES2, CFB, CHMP4B, CLASRP, CLCN7, CLPTM1, CLUH, CMTR1, CORO1B, CRTC2, CSK, CSNK1G2, CTDSP1, CTSZ, CYP2C9, CYP2D6, CYTH1, DBNL, DCAF15, DENND4B, DGKQ, DHX58, DNM2, DOT1L, DPP7,
DPYS, EHD1, ELF4, EML3, ENGASE, ESRRA, FASTK, FBRS, FBXW5, FCGRT, FLII, FURIN, GAA, GAK, GLYCTK, GNB2, GRAMD1A, GRINA, GRK2, GRN, H6PD, HDAC10, HELZ2, HLA-A, HLA-DRB1,
IKBKG, IL10RA, IL4R, INF2, INTS1, ISY1-RAB43, ITIH1, ITIH4, KDM5C, KIAA2013, KLF13, KLF16, KMT2B, KNG1, LAP3, LENG8, LGALS9, LMF2, LRP10, MAN2B1, MAN2C1, MAP3K11, MAPKAPK2, MAT1A, MED15,
MGAT1, MGAT4B, MINK1, MLLT6, MOGS, MVP, MYO9B, NAPA, NCOR2, NFKB1, NFKB2, NINJ1, NR1I2, NUCB1, OGDH, OGFR, OTC, PARP10, PCK2, PCNX3, PFKL, PHRF1, PIM3, PLEKHM2, PLG,
PLXNB2, PML, PNPLA6, PPP1R12C, PPP6R1, PPP6R2, RAB35, RAB5C, RAPGEF1, RELB, REXO1, RNF19B, RNH1, RP5-966M1.6, RPS6KA4, RUSF1, SART1, SBF1, SBNO2, SCAF1, SDF4, SELENOO, SELENOP, SEPTIN9, SH3BP1,
SHFL, SKIC2, SLC12A7, SLC22A1, SLC2A2, SLC38A10, SLC66A2, SMG5, SNRNP70, SQOR, SRC, STAT6, STXBP2, SUN2, SUPT6H, SYMPK, SYVN1, SZRD1, TAOK2, TAP1, TBC1D2B, TCIRG1, TGFB1, TICAM1, TMBIM1,
TMEM127, TMEM176A, TMEM259, TNFRSF14, TNIP1, TOM1, TPCN1, TRABD, TRAF1, TRIM25, TYK2, TYMP, U2AF2, UNC93B1, UPF1, USF2, USP19, WDR81, XAB2, XXBAC-BPG116M5.17, ZC3H12A, ZDHHC5, ZMIZ2, ZNF316, ZNF865

Gene list: Kleine Levin syndrome
